GO term: natural killer cell lectin-like receptor binding
Species: Macaca mulatta
Database: Gene Ontology annotations
Description: Binding to a lectin-like natural killer cell receptor.
Identifier: GO:0046703
Synonyms: NK cell lectin-like receptor binding
Parent terms: is a signaling receptor binding
Aspect: molecular function
Evidence codes: IBA biological aspect of ancestor; IEA electronic annotation

Genes annotated directly (2):
- LOC694135 (UL16-binding protein 3): enables, IBA; IEA
- MAMU-E (major histocompatibility complex, class I, E): enables, IEA

Genes annotated directly: enables, IBA (7):
H9H333, A0A5F7Z919, LOC106998081, LOC694076, LOC694341, LOC694600, LOC694466
